Organism: Danio rerio
Source: ZFIN single-gene phenotypes, by affected structure or process
Aspect: biological process

Genes whose perturbation gives this phenotype (5):
- atxn7 (ataxin 7): (disrupted) AB + MO2-atxn7 ZDB-PUB-121220-1
- cdh11 (cadherin 11, type 2, OB-cadherin (osteoblast)): (decreased process quality) WT + MO3-cdh11 ZDB-PUB-120117-23; (decreased process quality) WT + MO1-cdh11 ZDB-PUB-120117-23; (decreased process quality) WT + MO2-cdh11 ZDB-PUB-120117-23
- cdh4 (cadherin 4, type 1, R-cadherin (retinal)): (disrupted) WT + MO2-cdh4 ZDB-PUB-050603-2; (disrupted) WT + MO1-cdh4 ZDB-PUB-050603-2
- kif3b (kinesin family member 3B): (disrupted) AB/TU + MO1-kif3b ZDB-PUB-090424-25
- sec13 (SEC13 homolog, nuclear pore and COPII coat complex component): (disrupted) WT + MO2-sec13 ZDB-PUB-130408-14

Further genes annotated to more specific terms (37):
insm1a kif3a egr1 alcama kif7 id2a prkci cc2d2a bbs4 eys ahi1 irx1a ift70 cdipt dync1h1 hes4 pdzd7a dnase1l1l rp2 chd7 rab8a ninl dnmt1 dnmt3bb.2 nr2e3
kif17 pard3ab rx1 cplx4a irx7 hmx1 nek2 slbp si:ch211-185a18.2 rpgrb rpgrip1 rab11fip4a

Phenotype: photoreceptor cell differentiation
The specialization of organization of a photoreceptor, a cell that responds to incident electromagnetic radiation, particularly visible light. An example of this process is found in Drosophila melanogaster.
Identifier: GO:0046530
Parent terms: is a neuron differentiation
Child terms with annotated genes: eye photoreceptor cell differentiation (26); photoreceptor cell development (24); photoreceptor cell fate commitment (1)
